Organism: Candida tropicalis MYA-3404
Source: Gene Ontology annotations
Aspect: biological process
Evidence codes: IEA electronic annotation

Genes annotated directly: acts upstream of or within, IEA (4):
- RCH1 (Rch1p)
- CCH1 (Cch1p)
- MID1 (Mid1p)
- FIG1 (Fig1p)

GO term: calcium ion import
The directed movement of calcium ions into a cell or organelle.
Identifier: GO:0070509
Synonyms: calcium ion uptake
Parent terms: is a calcium ion transport
